# Regulation of Vascular Associated Smooth Muscle Cell Differentiation (GO:1905063)

Organism: Homo sapiens
Source: Enrichr library GO Biological Process 2026
Set type: genes annotated to a Gene Ontology biological process
Resource: http://www.geneontology.org/

Genes (10):
PDCD4, NFATC2, SOD2, NFATC3, PDGFB, FGF9, KIT, DNMT1, ENG, NFATC1
